# EEG with generalized sharp slow waves

Organism: Homo sapiens
Source: Human Phenotype Ontology gene annotations

EEG with generalized sharp transient waves of a duration between 80 and 200 msec followed by a slow wave.

Genes with this phenotype in their diseases (10):
- PRRT2 (proline rich transmembrane protein 2): Familial or sporadic hemiplegic migraine (ORPHA:569, occasional)
- CACNA1A (calcium voltage-gated channel subunit alpha1 A): Familial or sporadic hemiplegic migraine (ORPHA:569, occasional)
- LONP1 (lon peptidase 1, mitochondrial): Pyruvate dehydrogenase E1-alpha deficiency (ORPHA:79243, frequent)
- ALDH7A1 (aldehyde dehydrogenase 7 family member A1): Pyridoxine-dependent-developmental and epileptic encephalopathy (ORPHA:3006, occasional)
- SCN1A (sodium voltage-gated channel alpha subunit 1): Familial or sporadic hemiplegic migraine (ORPHA:569, occasional)
- PLPBP (pyridoxal phosphate binding protein): Pyridoxine-dependent-developmental and epileptic encephalopathy (ORPHA:3006, occasional)
- ALDH4A1 (aldehyde dehydrogenase 4 family member A1): Hyperprolinemia type 2 (ORPHA:79101, frequent)
- ATP1A2 (ATPase Na+/K+ transporting subunit alpha 2): Familial or sporadic hemiplegic migraine (ORPHA:569, occasional)
- PIGT (phosphatidylinositol glycan anchor biosynthesis class T): Intellectual disability-seizures-hypophosphatasia-ophthalmic-skeletal anomalies syndrome (ORPHA:369837, occasional)
- PDHA1 (pyruvate dehydrogenase E1 subunit alpha 1): Pyruvate dehydrogenase E1-alpha deficiency (ORPHA:79243, frequent)

Identifier: HP:0011199
Synonyms: EEG with generalised sharp slow waves
Parent terms: is a EEG with generalized epileptiform discharges
